# Exc L5 FEZF2 NREP-AS1 - Brain

Organism: Homo sapiens
Source: Enrichr library HuBMAP ASCTplusB augmented 2022
Set type: marker genes of a cell type
Resource: https://hubmapconsortium.github.io/ccf-asct-reporter/

Genes (103):
KIF23, DEPDC1B, CDCA2, TNC, HAUS1, IDH1, TBCK, MELK, SKA3, CDC45, FNDC3B, EVA1A, EVC, POGLUT2, ITGB1, PLK4, CDC20, PDGFC, VANGL1, ACTL6A, PTK7, GPX8, PBK, CDC25C, INTS6,
DTL, CA5B, FN1, NEDD1, F2R, DLGAP5, TTK, LOXL1, CKAP4, TPX2, CENPE, RHOH, FSTL1, NCAPG, EZH2, CDCA7, LOX, NCAPH, MKI67, WEE1, FKBP10, CDCA8, ENTPD1, PDIA5, CCNB2,
KIF11, KIFC1, MFAP2, COL4A6, NRAS, CNN2, EXO1, CD36, SMAD2, CDK1, ADAMTS12, E2F7, MRC2, HASPIN, CENPU, HMMR, AURKA, PRRC1, ZWINT, TICRR, VCL, ADAMTS6, FBN2, LOXL2, LOC105370315,
KIF4A, UGDH, NUF2, RRM2, ANTXR2, CALU, KIF20A, CENPF, EXT1, BUB1, SVIL, LAMC1, ARHGAP11A, BUB1B, TRAM2, SLC25A24, RCN1, MMP2, RAI14, KIRREL1, LTBP1, AJUBA, CDC25A, KIF2C, IGF2BP2,
RND3, ASPM, TSPAN6
